CDK4 (cyclin dependent kinase 4)
Homo sapiens, KEA3, prePPI library

Content: binding partners predicted by PrePPI

Interacting proteins (1419):
EPHA2, RAB11A, TRIM28, IFI30, BIRC6, PPP1CA, TAF5, PDRG1, FARSB, WDR1, CSTF3, RIPK3, ANKRA2, RHOB, TRAPPC2L, PLK5, TBL3, MAP3K20, TERF1, PPIB, FEM1C, POMK, STK17B, MAPK14, CCNT2,
LMO4, ANKRD13C, NOTCH4, NABP2, ROR1, BMPR1A, RCOR1, PAK4, LUC7L2, CIAPIN1, EXOSC1, PTPN1, MAT2A, PSMD8, KIF23, MYLK4, MAP2K3, ANAPC10, THUMPD3, ANK3, BLK, GABPB1, DLG3, NEDD8, DYRK2,
HSD17B10, TMX1, NAA10, PCID2, PSMB2, ANKMY2, CIP2A, CUTA, CDK8, ELAVL1, MED1, C1QBP, RAB6C, NOTCH1, PALS2, ANKRD16, STK39, B4GALT7, ATG5, AUP1, EML4, SPC25, TOMM34, TBCK, HIPK1,
IGFBP2, GSK3B, ZNHIT1, KANK2, GLS2, EIF1AX, TSPYL2, PSMC3, PKIA, CDKL5, AURKC, MYOD1, EPHA1, SLA, TSSK4, NELFE, MORC3, FLT3, ANKS6, DHX37, HSCB, PTK6, ANAPC4, FKBP1A, MND1,
MAST3, NEDD9, CCND2, ZNFX1, MARK1, RAD54B, SFPQ, UXT, MAP3K12, MYLK, HTRA2, AHCY, EPHA7, NELFCD, SLK, RELA, HOXC10, GABPB2, HCK, RPL10, RPA3, MSN, BRD9, PRDX4, WRAP73,
CIT, OSBPL1A, EMD, UBE2C, PRKACA, NAP1L1, NSMAF, H2AX, ATP5PD, STAT5B, EPHA3, CREB1, CAMKV, PRPF19, BCAR1, LAMTOR4, CDC23, RPL13A, SKP2, MRPL49, CDC45, IRF8, POLH, RFWD3, SNCA,
ANLN, HSP90AA1, CAMK1, SCYL2, PSMB8, PRKAB2, UACA, UBC, KSR2, IGF1, SCYL3, SBK2, NUP155, RRP7A, EMX1, HBP1, PSMD14, CDK12, WDR6, CDC123, E2F4, ZW10, FKBP2, KRAS, EXOSC4,
RAF1, RASA1, FAF1, NONO, PSME3, PIN1, CDC6, MMS19, ABL1, PPP2R1A, ASPM, CCNB1, TRIB2, FARSA, ANKRD65, ANKFY1, ACOT9, MAP3K21, METTL5, ASB2, SLC25A5, NOL12, RAB35, TARS1, OIP5,
PIK3R2, TIMM50, TCF3, ANKRD28, CHEK2, NEK11, ERBB4, SNX1, BCKDK, PRKY, ZBTB16, ACVRL1, IRF3, SRP9, PAFAH1B1, IRAK4, HSPA4, NCOA2, ATM, MATK, KIDINS220, ANAPC5, CCNJ, AGGF1, GLRX3,
GUSB, PKM, PRDX1, MAP2K6, SH3GL1, NUP133, CASKIN2, MTOR, QARS1, RFC5, UBL7, VRK3, BTK, CDK5, TRIB3, PRKCA, MAPK1, GNA14, ACOT7, IPO5, CCNK, CAMTA2, STK24, MAPKAPK2, PAICS,
KNTC1, ZNF219, RIPK1, STAT1, RPS2, MRPL14, ERP29, MRPL12, SORBS1, SRMS, RAD54L, TANC2, HACE1, NUDT12, ASB5, PHIP, IKBKB, DTL, BCORL1, CHEK1, TAF2, YWHAE, SF3B6, APP, DNMT3B,
DLG1, RPS6KL1, E2F2, SNX17, CDK3, RAB11FIP3, MCRS1, SART1, PARP1, RPS6KA6, HNRNPL, MYLK3, PPP1CB, TNS3, BAZ1B, TP53, EIF4A3, EI24, MAP2K2, CDCA8, PTOV1, HASPIN, PIM1, FXN, DCLRE1A,
DMPK, RPL14, E2F6, SRP19, ERBB2, RPS6KA4, TP53RK, EPHA8, CCNB3, GAK, PSMD4, INPPL1, CDKN2B, ANKRD9, CDC42BPB, CSNK1D, STIP1, ANKRD10, EPHB1, PSMD9, ADAM17, SPC24, CALU, PRKCG, GTPBP4,
FUT8, MELK, CCNA1, CABLES1, ZNF655, PTPN3, VPS25, COPS6, RBM7, CCT2, ANKS3, TUBG1, CKAP5, DUSP9, MRPL45, E2F1, SOD2, PRKCZ, NME6, TSR1, UHMK1, CDK1, PURA, HUS1, SMAD3,
TARDBP, KIT, RPS5, EIF2AK1, HINT2, BCKDHB, DDIAS, TNKS2, XRCC4, HRAS, NCF1, POLR2F, GFI1, CEP135, INVS, PSMD1, PAK1, GIT2, BAG3, NR1H2, KANK4, MRPL46, SNRPD1, GABARAPL1, RBM38,
SCYL1, MRPL28, DUSP10, PES1, MCM6, COPS5, RPS4X, LSM6, BTG3, TRAP1, DNAJC2, INSRR, AGAP5, LRRK1, PPP2R1B, PWP1, TGFBR2, MTPN, DDAH2, RPS15, MAPRE2, CAPNS1, EIF5A, STAT3, PKN3,
ACTR3B, ALK, STK4, LLGL2, PRKD1, RCC2, MRPL48, BUB1, PSKH1, CCNT1, PTK2B, ORC6, AURKA, KATNA1, FER, PKN1, PRC1, SMTN, KAT2A, RPP14, PFAS, CDK13, CAMK2A, RAI14, TRPA1,
RHOU, TIE1, SLIRP, ASB7, FKBP11, TMEM126A, RPRM, ANK2, H1-2, EIF3I, EIF4E, SYK, ANKRD39, DOCK3, APLP1, TMX2, IRAK1, TK1, HDAC2, SMPD3, GRK1, CSK, ZAP70, HDAC1, CALR,
KLHL32, WEE1, VCP, FKBP3, CDKN1C, ANKZF1, ROCK2, TFAP4, NKX2-5, ROCK1, ANKRD12, MARK4, PSMC3IP, METTL13, CDK14, CDK16, ACBD6, XPO5, CETN2, CAMK1G, CDK6, RCAN3, TXK, VTA1, RALA,
TRAPPC1, MBD3, STK32B, NUP43, AKAP1, AATF, TESK2, H1-1, LAMB1, PEBP1, STRADA, NCAPD3, PTPRA, ULK4, GNB1, MAST2, RBBP4, CCNYL1, NDUFS4, APTX, CCNQ, NEK5, RFC2, CUL3, UHRF1,
SMARCA4, ASB13, CSNK1E, CIAO1, MPLKIP, PRKCB, NEK1, CLPB, ARRB2, CORO1C, KRIT1, PTPRK, GRAP, RFC3, GRK6, POP7, E2F3, DYRK4, TPX2, MLH1, PHKG2, CSNK1A1, POC1A, SP1, MINK1,
STK3, KATNB1, TXN, DCTD, TAF6, CAMK2B, PPM1G, SPAST, B2M, PLK1, TIMELESS, STOML2, PDX1, CCNH, CAPN1, ULK2, DAZAP2, LSM10, RIOK2, GLI3, MCC, PHKG1, PRRX1, SNRPB, BIN3,
PSMD12, MAP3K4, ACVR2B, LSM1, DSN1, UBTF, VPS28, PRMT1, CLK2, CUL2, VSX2, RACGAP1, UHRF2, NME2, DKC1, ABL2, SLBP, PSMA5, FEM1A, SHANK3, TRAF7, SGK3, PSMG1, PPP1R12B, FGFR1,
VEGFB, TRUB2, NEK4, NTRK1, ZWILCH, DCLK1, PLK3, NUAK1, DAPK1, PRKD3, SHOX2, RPL34, MRPL3, EPHB2, MAPK13, GGH, PTMA, APEX1, PSMD13, ANKS4B, SUMO2, PSMA4, MNAT1, CUL4A, PSMA6,
CAD, GMNN, APC, RPS6KB1, EPHB3, SF3B3, MRTO4, DAZAP1, DCAF13, WDR33, CTCF, TEK, MRPS15, GTSE1, SIK1, ACVR2A, EHMT2, DYNLT1, HDGF, NRAS, TP53BP2, FYN, CSNK2A1, MARK2, AQP1,
MAK, MAST1, UFD1, CCNA2, RPL8, CDKN1B, EEF1B2, INTS3, GEMIN4, PNO1, NRBP1, ABTB2, STK40, PRKAG1, CCNYL2, ERN2, PSKH2, SNRNP40, SRSF1, GRK4, MACF1, CDC7, SMU1, PHB1, ASB6,
TNK1, ZMYND19, RAB34, NLK, NEK3, HCFC1, PCNA, CCNG1, MCM4, MAPRE1, YWHAZ, TUBB, CKS1B, CNPPD1, MRPS35, ANKIB1, PTPRC, NEK2, PPP1CC, PRKACG, RPL26, DBNL, PAK6, SMC3, PPP1R12C,
PPP2R2C, BCAT1, EP300, SNRPE, HOOK1, ULK3, PAK2, DAP3, RNF26, RPS6KB2, SNRNP25, BLM, RPS6KA1, MST1R, RABL3, MAST4, ASH2L, TRMT2A, PDPK1, CCNE1, MZF1, STK16, WNK4, PRKD2, FGR,
ZDHHC17, MRE11, ASB8, RBL1, CSNK2A2, ATP5F1B, MRPL21, BOP1, TNKS, ANKRD44, SNX27, PTPMT1, RPS6KC1, RB1, PRDX3, PSMD2, PRP4K, EPHA5, PSMA1, NOP2, NOTCH2, CHMP1A, DCTN1, ANKMY1, ARAF,
IGF1R, MRPL17, CDK5R1, CDKL3, TAOK2, HIPK4, HDAC3, OAZ1, FBXO31, WDR76, SFRP1, ITK, DHX33, CCNY, CDCA7L, CCND1, BRCC3, STK25, STK11, FGFR2, UBD, RAD21, CAMKK1, PSMB6, SKA1,
MLX, VARS1, RRAGC, NCAPG2, IKBKE, CUL7, PXK, GLO1, RAD1, ERCC3, TLK1, MYLK2, RNASEL, CDKN3, CABLES2, ZNF101, ESPN, KHDRBS1, MCM3, ANKEF1, BTRC, MET, HAUS1, NPM1, POLA1,
HNRNPR, LYN, ASB9, SIN3A, KPNA2, PSMB4, FRK, CDC25A, SCO1, PAK3, MAP4K5, CCNC, FKBP1B, LIMK2, SH2D5, UBE2S, CREBBP, H2AZ1, MRPL43, SEC13, LATS1, ANK1, AIMP2, SMC1A, CFL1,
ANKRD1, EIF2S1, SRPK1, AHSA1, TXNL4A, ANKRD26, PPP4C, CDK9, LHX5, COPB2, UBXN1, WDR18, GNAI2, CDC25B, FLT1, GRK5, MAP3K5, MRPL16, TRIB1, RCC1, TTK, CDKN2A, COG7, RAD51, RPS9,
PSMA2, SPTAN1, ABTB1, MRPL23, TESK1, JAK3, ANKRD52, ZMIZ1, PTK2, PPP1R16A, EIF3D, PRKAA1, RHNO1, NCAPG, PRKX, PAN3, SMYD3, LAMTOR2, RNF8, EPHA4, MDM2, BCL2, CDKN1A, TNIK, TBCB,
ANKLE2, AGAP1, ZNF335, TSC2, CDK20, MRPL10, FOXM1, CCNG2, BAP1, BARD1, EIF3M, PPP3CA, THOC6, STK32C, NAA38, H1-0, PIK3R4, GART, MAP3K7, NME1, FEM1B, BCOR, RPL24, EPHB4, RACK1,
PRKG1, CCNYL3, MAP3K13, INSR, CMSS1, PTCH1, GFER, UBE2I, AKT2, HNRNPC, HSPA8, AKT3, ASB4, STK32A, EIF2S2, PGD, CCNJL, MASTL, POLDIP2, MDC1, CDC34, PDIA6, ANKRD7, BAG6, URI1,
ANAPC11, LIMK1, SETDB1, DGKZ, PLK2, ULK1, MARCKS, PLA2G6, UTP4, BMPR2, NDUFS3, WDR54, MAD2L1, SMG5, CSNK2A3, RNPS1, MIB1, CAMK2G, POLR2H, SKIC8, ANKRD40, STK36, CUEDC2, TTBK1, CHAF1B,
MYC, SNRPD3, PSMD10, CD74, TSG101, ABT1, SERTAD1, JAK2, GPS1, PIK3R3, PPP2R2A, CCNF, CSNK1G2, CASK, MAPK12, NCK1, CDK10, BMX, DBF4, NPAT, HTATSF1, ACVR1, HIRA, PRKAB1, NUDCD2,
PDGFRA, CDKL1, WDR5, SRC, HINT1, CLIP3, POLDIP3, PIM3, ORC3, GRB2, MKNK2, SEH1L, CDKL2, VRK1, FASTKD4, GNA11, UBE2A, ACVR1C, FEN1, POLR3H, OSTF1, KALRN, STAMBP, DLX6, HIPK2,
SRP14, HNRNPA0, CLK3, TLK2, CIB1, AKT1, SEPTIN2, CD2AP, PARN, MAP2K4, CTPS1, MARK3, SRP68, CUL9, NOB1, TGFBR1, STK17A, PRKAA2, RHOA, KIF2C, NCAPD2, GFI1B, NEK9, ILK, MAP3K2,
CUL4B, CDT1, RUVBL1, MIF, DAPP1, USH1G, PRKCI, GSK3A, ESX1, MRPL58, TTLL12, PASK, NGFR, BIRC5, SEPHS1, CCNI2, STAT5A, MRPL9, POLD1, TAF5L, EEF2, RET, NCK2, PPP1R12A, OGFRL1,
ANKRD34B, MRPS16, STK38L, SNRPF, CSF1R, RAD9A, SPTA1, MAPKAPK3, TIPIN, ASB3, PPP2R2D, MCM5, NFKBIL1, S100A6, VPS4A, NTRK3, PLRG1, NDUFA9, CDC37, CCNI, RFC4, CSNK2B, COPS3, ENO1, EMC8,
SOCS1, MIB2, FKBP4, ACAP2, PBK, HINFP, OTX2, TUFM, PLS3, ASB1, TSSK2, WDR12, ANKLE1, ANKRD49, SKP1, BCL11A, BMPR1B, HSP90AB1, TMEM14C, GTF2H1, RBM42, GNB1L, PDPK2P, NME4, RPP25L,
EIF3B, MAPK4, POLE, ZC3H14, SBDS, ANKDD1B, STAM2, ILF3, GTF2B, BRCA1, ANKK1, STK33, CPSF7, WNK3, CUL1, ANKRD37, NIM1K, YWHAG, GEMIN6, MAPK8, DIMT1, LIG4, PKMYT1, MRPL18, ARID4A,
RND2, POLR2G, CHUK, RYK, PSMB5, HCLS1, HMGXB3, WDR77, H1-3, PPP6C, SENP3, SYMPK, OGFR, KDR, PSTPIP1, SIK3, DHPS, CKS2, SNRPB2, ANKRD13B, PDGFB, H1-10, XRCC3, TXNL1, POGK,
TSSK6, MUSK, ELP2, FOXN3, MERTK, DCAF7, LASP1, NUP37, LSM11, VRK2, STK35, PDGFC, SKA2, MAD2L2, TRIM21, AGAP3, PSMC4, PRPF4, RHOT2, MAP4K4, ROS1, EIF4EBP1, MAP4K2, MAPK11, MAP2K1,
RBL2, MAP2K5, MSH2, PHB2, GINS1, FYRD1, TNK2, WNK1, SNRPN, STK26, HNRNPAB, NEK6, TTF1, CCNP, NFKB1, FES, IRS2, CEP76, ACIN1, NSMCE1, CCNL2, NFKBIZ, PRKAR1A, DCTN2, IMP4,
ANKRD50, GRWD1, SMAD1, WDR43, RASSF1, PRMT5, PPP1R14B, PBX1, DYRK1A, DYRK1B, SMC2, PDGFRB, WNK2, CDK7, RPA1, ANXA7, POTEF, YWHAB, TCF7L2, SAP25, LCK, PRKCD, TSSK1B, MAPK9, ACVR1B,
OXSR1, RPL27A, CNOT7, UCHL1, NOXO1, TAOK3, MAP3K11, ARL2, CCNB2, MSH6, FGFR4, ZC3HC1, GPANK1, CDKN2D, EIF2AK3, IQGAP1, MRPS7, RPS15A, ESR1, DCTPP1, RPL18, NUP35, CAMK1D, DDX39A, MRPS10,
MRPL47, MRPL39, NFKBIB, CLK1, ILF2, PRKG2, EPHA10, BRF2, BRCA2, WDR74, DDB1, ANKRD42, IBTK, ATOX1, ARHGEF38, GSPT1, EPHB6, EIF4B, CUL5, PRNP, NDC80, RIPK2, PSMD3, CAMTA1, CENPO,
LTA, WDR20, SKI, EXOSC5, DAPK3, TANC1, CNTD1, BCS1L, MAP2K7, ING4, GRK2, PPP5C, RUNX3, TXNDC9, NIPSNAP1, CDC42BPA, BMI1, CDCA5, METTL26, EEF1E1, BRAF, MAPK3, PARD6G, SHC1, NTRK2,
TEC, CARHSP1, YEATS4, PCBD1, RUVBL2, LATS2, RFXANK, SPDL1, PTPN11, VCAM1, CDK11B, MPHOSPH8, BCCIP, SRSF3, AAK1, NEDD1, NUSAP1, DYRK3, NBN, EEF1D, TRAF6, CRIPTO, DYNLL1, AURKB, ITGB1BP1,
SET, DAPK2, MAPK10, UBE2L3, MAP3K10, MAP3K6, FKBP5, PLA2G1B, GAR1, PA2G4, NIFK, PRDX2, CILK1, IFI27, MADD, SNCAIP, STK38, DEDD, DRG2, CDC25C, BRF1, CEBPA, RFC1, ANAPC2, PPP1R13L,
CSNK1G3, USP39, NUDC, RNF4, CD276, MEN1, MAPK7, SGSM3, ERN1, GNAS, AXL, PAK5, SLF1, MTBP, DCLK3, TRIP13, FGFR3, SMAD2, MRPS18A, SFN, PRKACB, LSM5, MIS18BP1, MCM2, CAMKK2,
ACTL6A, CTNNB1, MAP4K1, PPP1R16B, ERH, YWHAH, JAK1, MCTS1, CDKN2C, HELLS, GUCY2D, PROX1, PPP1R13B, PTBP1, YWHAQ, DCPS, FBXW7, TXN2, CSNK1G1, FZR1, UBL4A, PRKCH, RNF25, GNB2, DDR1,
PRKCQ, PNCK, DDR2, GEMIN7, CASP3, POP5, MAPKAPK5, MIS18A, BUB1B, ERBB3, CDK2, CDC20, XRCC1, CCND3, EGFR, CCNE2, BUB3, IL15RA, CSE1L, CSTF2, FLT4, IRF2BP2, DNMT1, DFFA, CCNO,
WDR4, RPS6, PDIA4, YES1, ANKRD6, ROR2, DAXX, ANKRD11, UQCRFS1, RAD23B, ICMT, SH3BP4, RAN, PSME2, MAPK6, ANKRD27, THOC3, PLK4, GLI1
